GO term: farnesyl diphosphate kinase activity
Species: Macaca mulatta
Database: Gene Ontology annotations
Description: Catalysis of the reaction: 2-trans,6-trans-farnesyl diphosphate + ATP = 2-trans,6-trans-farnesyl triphosphate + ADP.
Identifier: GO:0047887
Synonyms: farnesyl-diphosphate kinase activity
Parent terms: is a kinase activity; is a phosphotransferase activity, phosphate group as acceptor
Aspect: molecular function
Evidence codes: IEA electronic annotation

Genes annotated directly (2):
- NME1 (NME/NM23 nucleoside diphosphate kinase 1): enables, IEA
- NME3 (NME/NM23 nucleoside diphosphate kinase 3): enables, IEA
